GO term: sodium channel activity
Species: Xenopus laevis
Database: Gene Ontology annotations
Description: Enables the energy-independent facilitated diffusion of a sodium ion through a transmembrane aqueous pore or channel.
Identifier: GO:0005272
Parent terms: is a monoatomic cation channel activity; is a sodium ion transmembrane transporter activity
Child terms with annotated genes: voltage-gated sodium channel activity (4); ligand-gated sodium channel activity (14)
Aspect: molecular function
Evidence codes: IEA electronic annotation; ISS sequence or structural similarity

Genes annotated directly (1):
- scnn1a.L (sodium channel, non voltage gated 1 alpha subunit L homeolog): contributes to, ISS | enables, IEA

Genes annotated directly: enables, IEA (12):
asic1.L, asic1.S, asic2.L, asic2.S, asic4.L, asic4.S, scnn1a.S, scnn1b.L, scnn1b.S, scnn1d.L, scnn1g.L, scnn1g.S

Further genes annotated to more specific terms (6):
- grik2.S (glutamate receptor, ionotropic, kainate 2 S homeolog)
- grin1.L (glutamate ionotropic receptor NMDA type subunit 1 L homeolog)
- scn1a.S (sodium channel, voltage gated, type I alpha subunit S homeolog)
- scn5a.L (sodium channel, voltage gated, type V alpha subunit L homeolog)
- scn5a.S (sodium channel, voltage gated, type V alpha subunit S homeolog)
- tpcn1.L (two pore segment channel 1 L homeolog)
